Organism: Homo sapiens
Source: Alliance of Genome Resources disease annotations
Evidence codes: IAGP association of genotype and phenotype; IEA electronic annotation

Associated genes (1):
- PROM1 (prominin 1): implicated via orthology, IEA based on Prom1 (Mmu) | implicated, IAGP

Disease: retinitis pigmentosa 41
A retinitis pigmentosa that has material basis in mutation in the PROM1 gene on chromosome 4p15.
Identifier: DOID:0110376
Synonyms: Retinal Degeneration, Autosomal Recessive, Prominin-Related; RP41
Parent terms: is a autosomal recessive disease; is a retinitis pigmentosa
